Organism: Homo sapiens
Source: Enrichr library Rummagene signatures
Set type: gene sets mined from supplementary tables of open-access papers
Resource: https://rummagene.com/

Labelled down (49):
ABI3BP, ACKR3, ADRA1B, ALKAL2, ANKRD29, ANKRD33B, ANO7, C4BPA, CCDC85A, CERKL, CHCHD7, CHD1, CNTN1, CYP1B1, ERO1B, GAREM1, GPR63, HS6ST3, IMPACT, IRAK3, KCNH2, KLHL23, LGR5, LIPG, LYPD6B,
MARK1, NALF1, NOG, OSR2, OTOG, PARM1, PHOSPHO2, PLCL1, POSTN, PPP2R2B, RNF144B, RPRM, SALL1, SALL2, SEMA3D, SERTM2, SHF, SLC27A6, TDRP, TMTC2, TSPAN7, TYRP1, USH1C, YOD1

Set: PMC5636791-41467 2017 866 MOESM2 ESM.xls-DOWN In Control Only-Symbol
Study: PMC5636791
